GO term: intermembrane sphingolipid transfer
Species: Homo sapiens
Database: Gene Ontology annotations
Description: The transport of sphingolipids between membranes in which a sphingolipid molecule is transported through an aqueous phase from the outer leaflet of a donor membrane to the outer leaflet of an acceptor membrane. This process does not require metabolic energy and can be either spontaneous or mediated by lipid transfer proteins (LTPs).
Identifier: GO:0120012
Parent terms: is a nitrogen compound transport; is a intermembrane lipid transfer
Aspect: biological process
Evidence codes: IDA direct assay

Genes annotated directly (1):
- CERT1 (ceramide transporter 1): involved in, IDA PMID:18184806
